Gene set: phosphatidic acid binding
Species: Homo sapiens
Database: Harmonizome dataset GO Molecular Function Annotations 2025
Description: Interacting selectively and non-covalently with phosphatidic acid, any of a class of glycerol phosphate in which both the remaining hydroxyl groups of the glycerol moiety are esterified with fatty acids. (Gene Ontology, GO_0070300)
Link: http://amigo.geneontology.org/amigo/term/GO:0070300
Set type: molecular function
Association: gene-molecular function associations from curated gene annotations
Measurement: association by literature curation

Genes (22):
- ATP13A2 (ATPase cation transporting 13A2)
- CIDEA (cell death inducing DFFA like effector a)
- CIDEC (cell death inducing DFFA like effector c)
- COMMD1 (copper metabolism domain containing 1)
- DEPTOR (DEP domain containing MTOR interacting protein)
- GRAMD1B (GRAM domain containing 1B)
- GSDMD (gasdermin D)
- JPH2 (junctophilin 2)
- MAPKAP1 (MAPK associated protein 1)
- MARK1 (microtubule affinity regulating kinase 1)
- MED12 (mediator complex subunit 12)
- MICALL1 (MICAL like 1)
- PACSIN2 (protein kinase C and casein kinase substrate in neurons 2)
- PITPNC1 (phosphatidylinositol transfer protein cytoplasmic 1)
- PITPNM1 (phosphatidylinositol transfer protein membrane associated 1)
- PLEKHN1 (pleckstrin homology domain containing N1)
- PLTP (phospholipid transfer protein)
- RAPGEF2 (Rap guanine nucleotide exchange factor 2)
- RAPGEF6 (Rap guanine nucleotide exchange factor 6)
- SESTD1 (SEC14 and spectrin domain containing 1)
- SMPD3 (sphingomyelin phosphodiesterase 3)
- UQCC3 (ubiquinol-cytochrome c reductase complex assembly factor 3)
